Organism: Homo sapiens
Source: ChEA3 tissue library, upper GI
Content: genes co-expressed with the factor in samples of this tissue

Co-expressed genes (300):
WFDC2, RP11-365D9.1, RP11-44F21.4, PCMTD1P2, RPS10P28, RP3-405J10.5, ATP5PDP4, FSTL4, RP11-392P7.1, RAB11FIP1, SUMO4, SINHCAFP2, TFF3, RAX2, CHN2, CEACAM6, LYN, RPL35P1, RPEL1, RP11-550C4.4, RP11-543B16.1, RPL32P3, ACTR3C, MAPDA, PAOX,
KCTD9P4, AC004556.1, C4orf36, AC022182.2, SLC6A8, ALCAM, ALOX5, PRR5L, TPSG1, NAP1L4P1, FUT3, FBXL13, SH3RF2, FAM221A, DNAJC16, OR6C1, SLC2A7, TRMT112P3, RP11-377D9.1, ASAH1, RIMKLA, NKAPD1, CTD-2165H16.3, SIDT1, LINGO4,
MPP7, ERLIN2, KCTD9P1, GTF2IRD1P1, MTND3P22, RP11-546M4.1, RP11-102M11.1, FAM86EP, LINGO2, RNF43, SYNGR2, WDR87, SCGB1A1, ANKRD30BP3, CNTD1, DHRS12, ZSWIM3, POMP, AC073135.8, CICP6, GPR180, C16orf86, STRBP, AC068137.13, TNFSF11,
SLC13A3, ERV3-1, CHST9, GAS2L1P2, ZNF613, ZBED11, RPS12P26, GAGE1, RP9, ZNF141, PFKFB1, CDH26, C20orf96, WWC2, GOLGA8H, HELT, ILDR1, DGCR6, TM9SF3, RP11-52B19.10, UCN3, CLUHP4, RNASET2, RP11-678L1.1, TBX1,
SLC38A8, RPL23AP89, NASP, HINT1P1, PKNOX1, FANCF, BRD7P2, RP11-330L19.2, BP-2168N6.3, DEPP1, RP11-366M4.15, PEX3, SCGB2A1, RP11-603J24.7, ABRACL, SP140L, RPL21P66, GGPS1, HNRNPA1P3, TMIGD1, RAB3IP, TSEN15P1, CTA-242H14.1, TRIP11, ACSL1,
UCHL3, RP11-170N16.1, AC019129.1, SPAG4, ATG10, TTR, JTBP1, HSFY1, MBD4, AC007325.4, TGDS, TIMM8AP1, CEP70, CDC20B, DIS3L2, RPS20P5, NUCLEOLINP1, SIGLEC15, PRKCD, TREML4, RP11-341N2.5, COX7A2, NBEA, MBL1P, GPC2,
RP11-211A18.1, ETFDH, DTWD1, PSMB1, MTF2, RPL12P25, ZNF347, EGF, RBM25, RPL7P41, DBIL5P2, UBE2L5, SLC35A1, RPL7P3, MTARC2, CTD-3105H18.14, SLC36A2, AC091493.1, DYNLT4, HSP90B2P, RP11-4M23.4, CCL19, C12orf42, KBTBD3, PPP1R1A,
PTGES3, AC006548.19, MACC1, MPLKIP, PCF11, MAGEL2, NKX2-2, ARGLU1, IGF2, IBTK, TCF25, MUC16, ISOC1, CRACR2B, METTL2B, INSM1, RP11-124D2.7, SELENOH, TNK1, ZNF114, FUOM, ARHGEF39, ZNF440, PHF7, IQUB,
SARAF, CHCHD5, NEUROD1, CD58, PSMA2, CCNA1, TCF24, HRAS, LPAR3, SYTL4, AC110299.5, HELLS, MLLT10, GPR32, RFX6, MYCL, DALRD3, ZNF589, CCDC60, RP11-444B24.2, GREB1L, MS4A4E, RBM47, AP000769.1, ZNF248,
CCL15, AGA, PRR13P5, C12orf75, DUS2, ACTR6, CYP8B1, ST13P2, RPL21P7, IGFBPL1, PSMC3IP, MAS1, RP11-69M1.4, TMEM200C, SEC63, SKP1, ANKZF1, ZBTB14, NUMB, C2CD2L, GAPVD1, SMIM22, PITPNA, USP26, ZFYVE1,
TMEM115, SCARF1, RP3-509L4.3, RP4-665N4.4, HNRNPA1P76, PINLYP, ABCC11, CTD-2267D19.4, CHAF1A, NPIPB4, VWA5B2, PUM1, SERF2, DNAJC5B, ANAPC16, CFAP119, SLC16A14, TMEM161A, ZNF320, ZNF775, LARP1B, C1orf105, ZNRF1, ZNF486, GPR160,
AIM2, POP4, GLIS3, PRSS54, BTG2, TLCD1, SSTR3, MESD, WDR59, MTBP, LMX1B, SRGAP3, SUPV3L1, SLC66A1, ABI1, CRYBB3, HEPACAM2, VN1R31P, NPHP4, UPK1B, NMU, FGD2, TRIT1, AKAP1, RPS4XP13

Transcription factor: ELF5 (E74 like ETS transcription factor 5)
